Set: ChIP_ESRRB_18555785
Species: Homo sapiens
Database: Harmonizome dataset ESCAPE Omics Signatures of Genes and Proteins for Stem Cells
Study: PMID:18555785
Set type: PubMedID
Association: gene-PubMedID associations by PubMedID of publication reporting gene signature
Measurement: association by data aggregation

Genes (1380):
SLC25A10, APLP2, MRPS25, ZBTB8A, GMPS, CDV3, ACOT13, CKB, SPSB4, RGS7, MRPS33, LRRC34, MAPK1IP1L, AIG1, ERO1A, OR10S1, SALL4, HES3, AFG3L1P, ADSL, NHERF2, XPR1, CCN2, PDXK, GGNBP2,
GAS2, UBE2I, AZIN2, ABTB2, GNB5, TRAPPC10, UBE3B, CCPG1, NMNAT3, RSPH1, CTNNA1, LST1, TMEM151B, HMGCLL1, PIM1, ZNF574, GAS2L1, RBFOX1, MRPS35, INSM2, CSRP2, YWHAB, SOX13, PRX, TMEM106B,
FUT8, CC2D1A, ZNF598, SMPDL3A, PARP16, FAM216A, SLC6A17, OXCT1, SOS1, FA2H, CPLANE2, STARD3NL, DCT, CDKL5, DNAJC11, NDUFB8, ATP6V1C1, RHD, RCC1, MTMR7, REV3L, FOXRED1, LHFPL7, ST3GAL5, CMTM4,
ELAVL1, GPX4, SAFB2, SPTSSA, SNTA1, UBE2R2, WHRN, SUCLA2, URI1, PHYHD1, NLRX1, COX5A, MANSC1, FSD1L, MPV17L, SH3BP5L, PTPN3, RTTN, NFE2L2, SDHA, BOLA3, NDRG3, SIPA1, SFMBT2, RAD54L,
TRIP6, JHY, UNG, TPCN1, SGTA, RITA1, AK2, THBS2, APOF, ACER3, BCAN, POLDIP2, SYNGR1, PDCD10, BLTP3B, UTF1, NUDT19, OR10AD1, ARMC1, CARNMT1, PPP2R2D, WDR72, FUT9, GRIN2C, PALM3,
PDSS1, PPA2, PSTPIP1, EIF4A2, MRPS30, TMX2, ALKBH4, CPPED1, KYNU, XTBD1, FBXO21, FAHD1, PDCL2, PLAU, NACC1, ODC1, GANC, SRXN1, POLRMT, DDAH2, MSANTD1, SMARCB1, ACTR3B, ATG10, FZD8,
RETREG1, ONECUT1, SLC25A13, THOC7, PAFAH1B2, RNF34, PUS1, PGM2, ST6GAL1, DDR1, ANKRD13D, SOCS5, LYSMD3, DENND2C, FBXO44, GYPC, KIDINS220, ATRNL1, C10orf53, ZFP90, IST1, RNF128, KIF16B, SYCP3, SLC2A8,
GCA, RFX1, C1QA, KANSL3, GARS1, NXPH3, NDUFA9, CPNE7, RETSAT, EEF2K, NSUN4, CANX, PHACTR1, NRSN2, LDLRAP1, PLAAT1, EYA3, ENDOG, SYCP1, GLP1R, LYRM7, GLS, RCAN1, TIMM9, SMPDL3B,
B4GALT5, DNAJC2, RASL11A, ATXN1, TTF2, SETD1B, ITGB3, OMP, TEPSIN, CFL1, POC1A, ASPM, SNCB, ACADL, PJA2, MCEMP1, AKAP1, CDKL2, RFXAP, ZNF341, ADSS2, WWP1, ITPRIPL2, MBD3, FMNL1,
PLEKHB2, HCFC2, KANK1, HAUS8, FBXO41, CHCHD3, NR4A3, CHPT1, NUP133, ELAVL2, TCP11, RHOT2, ATP5MK, RCOR3, MIMS1, HOXA5, ABHD2, CARD10, ARL10, HAGHL, ASPH, VAMP2, CASP3, MTPAP, TIMP4,
AGA, TXN2, RMDN2, MAFG, LONP2, GIPC2, SMURF1, ATP1A3, CDC45, CHCHD7, ANKRD16, BTBD1, CHD5, NUAK2, COA7, UBE2G1, COX4I1, NDUFB10, YBEY, RTN3, CDS2, COX7C, DIRAS1, DENND2B, CCDC68,
TRIP13, FBXL22, SPHK2, HDDC3, TWNK, AQP3, LPIN1, CWC15, ENPP4, GABRD, UBL7, TMEM14C, RDH14, IP6K2, HS3ST6, CLIP2, SLC27A3, ANXA5, TF, UQCRC2, GRPEL1, SPG7, TESK1, NSD1, PHLDA3,
SPRING1, WIPI1, SYN2, NUB1, ETFRF1, LGR5, CUL7, TBC1D4, TAMM41, NDUFS4, PRDX1, ADORA2A, UROC1, ZNF664, NR0B2, EVA1B, LRPPRC, TEX264, PMF1, HSF2, ENO2, PLXDC1, CIDEA, PTCD2, PCYT2,
UBXN8, MAP4K2, NAAA, NIPSNAP2, DGAT1, LEKR1, AGGF1, HSDL2, RNF146, GPR157, DLD, GPR12, COMT, SPPL2A, TIMM17A, JMJD4, DLAT, DNAAF5, SYNGR3, EDIL3, CAVIN1, ALDH1A3, NCAPD2, MOCOS, ASAH1,
NTNG2, ACYP2, ZNF235, GPR162, PLPPR4, FOXR1, ZNF367, UAP1L1, FLNB, UBAC1, EPM2AIP1, BASP1, DNAAF9, TMEM218, ST6GALNAC1, GALT, CHST8, ADORA1, TATDN2, SMG5, FBXO22, KCNS2, LEFTY2, NT5M, OSTM1,
PTHLH, NAA25, ADISSP, LRRC2, VDAC3, COX6C, NNT, HOXB1, DGKE, WDR18, UQCR10, RAB3A, BIRC3, ADCK1, SLC36A1, TIMM44, SIRPA, TFAP2E, CCNQ, TBX2, MMP24, UCP2, QRSL1, ATG4D, LRRFIP1,
ROPN1L, RAVER2, ATP5F1B, MUTYH, CHD1L, PARP12, SLC4A8, FBH1, FABP3, RNF44, RALGPS1, ADAR, EMC3, HMGN3, SLC22A7, CDKN1C, MTUS1, DNAL4, TRIM62, AMPH, E2F2, SMIM8, GAPVD1, ATP5PO, SETX,
USP43, TBL3, LRRC7, PRICKLE3, CCSAP, RBCK1, AKAP19, CIAPIN1, PRDX6, ANLN, CNN2, RP1L1, GNA12, KLHL23, TSPAN12, OGDH, SRF, PLAA, RALGAPB, BHLHE23, CDHR5, ATP5F1E, EGFR, EFNA4, PPDPF,
HSPBAP1, CCDC93, UQCRFS1, AGPAT2, OLFM1, CLPSL2, ABCB6, NF2, PAICS, FXN, NLN, SOWAHA, UACA, BPNT2, TNNI1, PIGX, KIF23, TMEM11, MAPK8IP2, CPT1A, TMEM41A, PRDX3, USP19, NDUFS6, HASPIN,
CRAT, PEX12, PGAM1, KAZN, SLC25A11, CYB5R1, TAB1, ZFP3, MRPL47, UBE2W, HTR3B, CALM3, MFN2, AFG3L2, ABCB8, PCMTD1, COX5B, BCL7A, ANKRD40, MFN1, MAPT, CCDC87, TTC19, FBXO34, PPTC7,
NFS1, FHOD3, ZNF106, NDUFS5, FAF1, ATP2A2, TPST2, TNNI3, MLLT6, AAAS, SPATS1, CLASRP, PDGFC, REEP3, TMEM253, SMIM19, SCAMP1, MAT2B, TLCD1, TSLIG3C, SUMO3, LRRC47, AGPS, NPR3, CPN1,
HRH2, PURA, SLC25A3, C3orf62, NMD3, SEH1L, TMEM38B, TRIM6, SMTNL2, UCKL1, MTG1, CLUH, CCNJL, HDAC11, STARD5, NAPRT, MKKS, CAPRIN1, CTSB, UQCRH, SH2D4B, TMEM143, KLHDC8A, KRTCAP3, CNIH4,
PLEKHA1, ASPA, SUGT1, MCFD2, FLT3, CLTC, NUDT1, CADM2, HRK, BLCAP, CCKBR, SLC25A15, RHOBTB3, CCDC106, SEC31B, CXCL11, BUB1B, HEG1, HDHD2, EPHX2, MTA3, VCL, TRARG1, PTGFRN, TP53INP2,
CBFA2T2, TUBB3, DES, ATP11B, NDUFV1, SNX9, CD320, MED13, XYLB, CDCA5, RAB28, DNM1L, NLGN2, ZFR2, PLEKHG1, PIMREG, BCL3, ATP5F1D, HOXA11, PARVB, B4GALT1, MUL1, DNAJC28, A4GALT, UNC119B,
PAQR9, NT5C, IDH3A, MGAT4B, MATN1, CAMK2N1, ZBTB4, SDHAF4, NXNL2, NCS1, KCNQ3, ZMYND11, CYB5B, CISH, CACNA2D2, DEDD, NAGS, EOMES, PTPN9, HSF1, MRPL34, UBQLN1, SMG9, ZRANB2, ANKMY2,
RASGRP1, HTR1A, DAZAP2, RGS7BP, OSBPL11, YWHAH, ICOSLG, PAX1, BICD2, DDT, UQCRC1, TRMT1L, ID3, LRRC20, RRM1, MTOR, PIGW, MME, CHP1, TFF3, FOXO6, DHX35, ZDHHC5, SYT13, CCT4,
QSOX2, ALDH1L1, OPN3, HAPLN4, SPIN1, ATPAF1, RMND1, ERF, PRPH, SWAP70, RASSF5, SLC27A4, CPNE5, PCOLCE, PDE8B, UBE3C, NDUFAB1, UCK2, SLC31A1, VCF1, ATCAY, ATAD3A, DHX15, LBX1, ANKRD13A,
NDRG2, MSX2, HSD17B4, HEMK2, EPS15L1, RUSC2, PLA2G12A, DLX4, PGAP4, GRSF1, CSNK1D, ATP8B3, PHETA1, MGST3, LGI3, RPP25, RANGRF, NDUFS1, C1orf54, POPDC1, SCN1B, MDH1, MACROD1, NOTUM, MEAF6,
MINK1, MDH2, ACAT1, TM6SF1, MIDN, SEMA6C, APBB1, PAM16, SLC16A10, ALDH5A1, LYNX1, CBX7, MYO5C, USP21, LNPEP, PSAP, DSN1, C11orf16, SCN5A, ACTR6, MMP15, ECSIT, SPRED2, GTPBP6, CNNM3,
RAP1GAP, MIMS2, B3GNT2, PON3, EPB41L3, BHLHA9, COMTD1, PKP4, ATP5MC2, EEF2, BRK1, BMP2K, TEX22, SUSD2, MRPS2, ATP5MC3, AARS2, IPO11, UPP1, CDIP1, LGALSL, BLVRA, SLC60A2, OXNAD1, C11orf68,
GMCL1, TRIM35, KLHDC7A, NDUFAF4, SRGAP1, TMEM70, NDUFA3, IRX2, TFAM, RNF14, ASAP3, KLHL42, GLRX, GNAI1, MANBA, ZFP1, MAEL, AMD1P2, SLC25A46, RBM45, CBX3, OAF, GRM4, ALOX12P2, ALDOA,
TNRC6C, CCNB2, ZNF770, WWTR1, RNF24, LAMC3, BLTP2, SPEG, COA5, CBFB, POFUT2, ST8SIA1, KANK4, CCDC32, CHCHD10, ALPL, NDUFS3, CDS1, NDUFB5, BCAM, SAMM50, LTBP1, RILPL1, UBR2, TLE6,
COX14, UBE2F, CSF2RA, GDF15, PIGY, RPS15, ANKMY1, HABP4, NDST2, BRI3BP, UQCRQ, STUM, GOLGA4, DZANK1, TTC16, RRAGD, SHROOM3, NDUFV2, RAB6B, MRPL20, THAP4, MPIG6B, WWC1, LMO2, EPN1,
LRP10, DUSP2, SMIM3, FKBP3, SOWAHB, TRIM27, ABI3, MCRIP2, NDUFS8, ANKRD28, SLC35D4, UQCRB, ICAM4, ALYREF, KIF5C, SPTBN2, BRD2, THBS1, MYBPH, NHEJ1, WBP11, PNPLA8, LIF, ARIH1, ELOVL7,
PI4KA, SIK2, APOC1, CAMTA1, CXCL12, ALOX12, RAC2, C16orf90, STRIP2, COX10, CEP68, AK3, IDH1, MTRES1, BCR, PRR3, NINJ1, KPNB1, CEND1, IMMT, RSBN1, ST14, GDI2, SPECC1, MRPL44,
LIN7B, H1-2, MATK, MPC2, ABHD11, ENOPH1, MRPL12, MAP3K1, COL18A1, VEGFB, RAD51, NDUFB9, MMAA, RCSD1, CDNF, RNF139, DLX3, FCHO1, ABCB9, SHISA2, NCCRP1, KCNG3, NHSL3, TUBE1, HCFC1R1,
EPB41L4A, CASZ1, CEP126, ZNF438, RAC3, EHD1, SLC16A1, ATP1B1, ME3, OTX1, JAKMIP1, THAP1, DKK1, KHSRP, RAB35, TOB1, RANBP1, CFAP20DC, ZNF644, KLHDC2, STIM1, BTBD6, NCK1, ACTN2, COX6A1,
NKX3-2, HPDL, NTAN1, MRPL42, MESP1, PRMT1, PIP4P2, SLC3A2, AUH, FXYD2, SUN3, CRHBP, AP1B1, RHOBTB2, MIB2, LRRN4, LGALS3, GZF1, TXNL4A, DEPDC5, ETFA, EIF4E, ARL8B, TSPAN32, AP1M2,
MAP2K5, FNDC10, KCTD8, ITSN1, SH3GLB2, PITPNA, SIRT3, SIPA1L1, CDX1, TTC9B, DPYS, ZBTB7C, COQ10A, CAVIN3, RASA4, YWHAG, PROM1, SOD2, NDUFA12, MCEE, CD79B, CCDC185, PARD3, ATP2B1, SULF1,
SIAH1, PRKAA2, CRABP1, MIER1, PAQR7, NEFH, KIF18A, HACL2, TIMM10, SNRPN, FAM81A, MAPKAPK2, TPI1, WWOX, MT3, RELT, RAB33B, RNF4, AKT1, MRPL40, COQ9, COQ7, EIF4E2, ZNF787, ZFAT,
RAB23, IL17RD, PODXL, CDK16, MYRIP, C1QBP, SLC45A3, SYNJ2BP, PLBD1, STMN1, DACT2, WBP4, NIBAN2, CTSA, COX8A, SHANK3, AP4S1, C2CD2, IDH3B, ALAS1, TTC39C, PPP4R3A, INIP, TIPARP, GLI1,
RAB4A, LYRM4, SRSF2, RPRD2, MTX2, STYXL2, PCNX1, MTFP1, FASTK, ACADS, DHRS7B, EMILIN3, MAPK9, KIF3B, NIPAL1, KLHL24, BRSK2, FLAD1, PROM2, CYC1, TOMM70, TXNDC11, ACVR2A, IGSF9B, UBR5,
NDUFB2, MAP4, ARMC8, PPP2R5A, NCOA1, ARK2N, SLC16A14, ATP2B3, COX11, EFR3A, ACO1, VWA3A, CPE, CKAP4, SNX21, NIPSNAP1, BMERB1, NUDT8, NPHS1, STRBP, ABAT, ATAD1, CPZ, PRADC1, RABAC1,
TBC1D22A, EVX1, CHD4, INPPL1, PYGM, CERS1, POLG, MRPL4, FBXO43, NEURL2, DBN1, OGFOD3, CRMP1, TESC, MRPS28, CMC2, RRP1B, SLC25A36, MRPL36, DHRS7, RAD23B, NAP1L4, FSCN2, PDE11A, AFAP1L2,
ZDHHC22, SPMIP6, LMBRD1, COX7A1, CDH3, KCP, CISD1, CYTH3, GPBP1L1, SLC29A1, KGD4, WDSUB1, IQGAP3, FAM171A1, NGF, EIF4E3, KPNA1, AP3B2, TMCO4, LHX2, OXA1L, WNT10A, NCOA2, MKX, N4BP3,
GOLPH3, CERT1, DMTN, NUDT12, TRIM25, FGF18, MND1, CRIP2, YIF1B, ATP5F1A, CDAN1, SLBP, TLCD5, TRIT1, HIVEP3, VASH1, NOP53, LRP5, IWS1, GAS6, SMAP1, MRPS5, ZDHHC7, MC3R, EEF1A2,
DENND4C, CABCOCO1, NDUFC1, AGL, SELENOI, GNG5, NDUFA2, PGAM2, KLHL9, CIAO2A, SHISA3, CTNND2, BAX, TMEM229B, CX3CL1, SLC23A2, DLST, CIC, CLYBL, H6PD, GSX1, RAB34, BLOC1S5, MAPK8IP3, FAAH,
COQ5, LENG8, SDHD, TDH, TCERG1, TOMM40, SHMT1, HAUS4, PHLDB2, PMM1, FOXH1, RHBDL3, LETM1, EIF3L, GFM1, FUNDC2, NOTCH4, CYP2U1, POLR2M, KCNK1, PHB1, RCC1L, SUCLG1, FSCN1, PM20D2,
KRT80, EXOC6, DNAJC15, ASPHD2, CALM2, PTGES2, DIPK1B, HCN3, LRRC9, KCNAB3, SPPL2B, BAZ2A, EIF2B4, KCNC2, TERB1, OGDHL, GLB1, ATP5ME, USP6NL, ATP5MF, MRS2, MAEA, RCHY1, EIF5, SLC25A19,
AASS, VPS51, ECEL1, CHKB, COX7A2L, ABHD17C, TRPM4, DNAJC5, SNX3, VTA1, SRRM2, SLC25A12, SKA3, TFPI, HIC1, MAGEB3, TMEM184C, ATP8B1, SDC3, ENPP3, CHCHD4, FAM114A2, PPM1K, EPHX4, ABR,
CWH43, CCDC85A, GAA, USP16, PLXNA4, ALKBH2, STT3B, CABP7, ALPG, ACSS2, LACC1, NDUFA6, CIAO2B, CDC37L1, CLVS2, MOB2, AZI2, TP53BP2, ZNF513, SS18L2, MASP2, MTCH1, GOLT1A, BNIP1, MYH9,
CRK, B3GNT9, PROCA1, TRPV4, MAP7D2, ATP5MJ, GPC1, ZNF655, AASDH, MBNL1, DBI, LY6G5C, MLLT1, COX7A2, SDHC, ZDHHC1, IPO7, PCSK7, CRTAP, PIGF, SULT4A1, NEFL, HSPD1, GOLGA5, VDAC1,
BRME1, MBD2, WTAP, TP53INP1, MRPL58, FN3K, CHURC1, KCTD7, UQCR11, OGA, PNKD, ABCB10, CYP46A1, GALC, SNAI1, EIF3A, RSPO1, SPA17, TRMT2B, GRIN2D, NRIP3, NDRG4, NTMT1, EPAS1, ACTN3,
ARL5A, AHR, UBE2M, DCUN1D2, HIBADH, JAGN1, ATP7B, GLRX5, RAB14, CTSZ, LAMC2, ZBTB43, FZD5, PDE3A, TMIE, CD38, PRELID3B, GNG13, DFFA, RAB5IF, NDUFA5, MAGI1, TPD52L2, MSI1, BCLAF3,
SH3BP1, ITM2B, ETFB, DENND3, SH3GL2, PLSCR2, DNAJC27, ATP5F1C, DNAJA2, NAA50, ZNF777, C1QL4, ZFP28, PPIF, MGRN1, HIGD1A, RBPMS2, MRPL15, SFXN5, NLGN3, ANXA6, LYPD6B, APOBEC2, PDHB, SLC30A2,
LDLRAD2, DDI2, RDH13, NDUFS2, COBLL1
